Organism: Homo sapiens
Source: Harmonizome dataset GO Biological Process Annotations
Set type: biological process
Association: gene-biological process associations from curated gene annotations
Measurement: association by literature curation

Genes (13):
DVL2, DVL1, SFRP5, SFRP2, VANGL2, WNT5A, SFRP1, GRHL3, DVL3, FZD1, CELSR1, PTK7, FZD2

Set: planar cell polarity pathway involved in neural tube closure
The series of molecular signals initiated by binding of a Wnt protein to a receptor on the surface of the target cell where activated receptors signal via downstream effectors that modulates the establishment of planar polarity contributing to neural tube closure. (Gene Ontology, GO_0090179)
Link: http://amigo.geneontology.org/amigo/term/GO:0090179
